Dendritic cell, Blood
Mus musculus, CellMarker 2.0

Cell Ontology: CL:0000451
Papers: Simultaneous epitope and transcriptome measurement in single cells. Nature methods 2017 (PMID 28759029) | Spatial reconstruction of immune niches by combining photoactivatable reporters and scRNA-seq. Science (New York, N.Y.) 2017 (PMID 29217582) | Putative cell type discovery from single-cell gene expression data. Nature methods 2020 (PMID 32424270) | A road map from single-cell transcriptome to patient classification for the immune response to trauma. JCI insight 2020 (PMID 33320841) | Macrophage phenotypes in tissue repair and the foreign body response: Implications for biomaterial-based regenerative medicine strategies. Acta biomaterialia 2021 (PMID 33775905) | Eubacterium rectale Attenuates HSV-1 Induced Systemic Inflammation in Mice by Inhibiting CD83. Frontiers in immunology 2021 (PMID 34531862)
Tissue: Blood
Condition: normal

Marker genes (16):
- Itgax (integrin alpha X): experiment (PMID 33320841)
- Fcgr3 (Fc receptor, IgG, low affinity III): reported as CD16; single-cell sequencing (PMID 28759029)
- Cd14 (CD14 antigen): single-cell sequencing (PMID 28759029)
- Cd86 (CD86 antigen): experiment (PMID 34531862)
- Ccl5 (C-C motif chemokine ligand 5): single-cell sequencing (PMID 29217582)
- H2-Eb1 (histocompatibility 2, class II antigen E beta): experiment (PMID 32424270)
- Fscn1 (fascin actin-bundling protein 1): single-cell sequencing (PMID 29217582)
- S100a4 (S100 calcium binding protein A4): single-cell sequencing (PMID 29217582)
- Tcf7 (transcription factor 7, T cell specific): single-cell sequencing (PMID 29217582)
- H2-Ab1 (histocompatibility 2, class II antigen A, beta 1): experiment (PMID 32424270)
- Cd80 (CD80 antigen): experiment (PMID 34531862)
- Cd74 (CD74 antigen (invariant polypeptide of major histocompatibility complex, class II antigen-associated)): experiment (PMID 32424270)
- Cd40 (CD40 antigen): experiment (PMID 34531862)
- Basp1 (brain abundant, membrane attached signal protein 1): single-cell sequencing (PMID 29217582)
- Cd83 (CD83 antigen): experiment (PMID 34531862)
- H2-Aa (histocompatibility 2, class II antigen A, alpha): experiment (PMID 32424270)
